Set: Metals and Amyloid beta Toxicity in Alzheimer's Disease
Species: Homo sapiens
Database: Enrichr library Elsevier Pathway Collection
Set type: genes taking part in a curated pathway
Resource: http://www.transgene.ru/disease-pathways/

Genes (11):
- APP (amyloid beta precursor protein)
- BAG3 (BAG cochaperone 3)
- CAT (catalase)
- CP (ceruloplasmin)
- FOS (Fos proto-oncogene, AP-1 transcription factor subunit)
- GPX1 (glutathione peroxidase 1)
- HSF1 (heat shock transcription factor 1)
- HSPB8 (heat shock protein family B (small) member 8)
- JUN (Jun proto-oncogene, AP-1 transcription factor subunit)
- MAPT (microtubule associated protein tau)
- TLR4 (toll like receptor 4)
